# decreased hematocrit

Organism: Mus musculus
Source: Mouse Genome Informatics, Mammalian Phenotype annotations of single-gene genotypes

less than the average percentage of a volume of a blood sample occupied by red blood cells

Genes whose perturbation gives this phenotype (309):
- Cebpa: Cebpa<tm8.1Nerl>/Cebpa<tm8.1Nerl> PMID:18394553
- Nsun5: Nsun5<tm2b(EUCOMM)Wtsi>/Nsun5<tm2b(EUCOMM)Wtsi>
- hem3: hem3/hem3 PMID:12955145
- Ercc5 (excision repair cross-complementing rodent repair deficiency, complementation group 5): Ercc5<tm2b(EUCOMM)Hmgu>/Ercc5<+>
- Prdx2: Prdx2<tm1Yu>/Prdx2<tm1Yu> PMID:12586629
- Epb41: Epb41<tm1Cnby>/Epb41<tm1Cnby> PMID:9927493
- Synpo2: Synpo2<tm1b(EUCOMM)Wtsi>/Synpo2<+>
- Pdik1l (PDLIM1 interacting kinase 1 like): Pdik1l<em1(IMPC)Mbp>/Pdik1l<em1(IMPC)Mbp>
- hem4: hem4/hem4 PMID:12955145
- Rhbdl2: Rhbdl2<tm1b(KOMP)Wtsi>/Rhbdl2<tm1b(KOMP)Wtsi>
- Wdfy4: Wdfy4<em1(IMPC)J>/Wdfy4<em1(IMPC)J>
- Rbm38: Rbm38<tm1.1Xch>/Rbm38<tm1.1Xch> PMID:25512531
- Plaur: Plaur<em1(IMPC)H>/Plaur<em1(IMPC)H>
- Txnl1: Txnl1<em1(IMPC)Tcp>/Txnl1<em1(IMPC)Tcp>
- Mettl16: Mettl16<tm1b(KOMP)Mbp>/Mettl16<+>
- Ireb2: Ireb2<tm1Mwh>/Ireb2<tm1Mwh> PMID:15956281; Ireb2<tm1.2Mwh>/Ireb2<tm1.2Mwh> PMID:16283625; Ireb2<tm1Roua>/Ireb2<tm1Roua> PMID:21907140; 1 more
- Zfp689: Zfp689<tm1.1(KOMP)Vlcg>/Zfp689<tm1.1(KOMP)Vlcg>
- Trip13: Trip13<tm1.1(KOMP)Vlcg>/Trip13<tm1.1(KOMP)Vlcg>
- Ovol1: Ovol1<tm1b(KOMP)Wtsi>/Ovol1<+>
- Msn: Msn<tm1b(EUCOMM)Hmgu>/Y; Msn<tm1b(EUCOMM)Hmgu>/Msn<tm1b(EUCOMM)Hmgu>
- Ikzf1: Ikzf1<plstc>/Ikzf1<plstc> PMID:12871645
- Duoxa2 (dual oxidase maturation factor 2): Duoxa2<tm1b(KOMP)Wtsi>/Duoxa2<tm1b(KOMP)Wtsi>
- Golga5: Golga5<tm1b(KOMP)Wtsi>/Golga5<tm1b(KOMP)Wtsi>
- Syn3: Syn3<tm1.1(KOMP)Vlcg>/Syn3<tm1.1(KOMP)Vlcg>
- Nfat5: Nfat5<tm1b(KOMP)Wtsi>/Nfat5<+>
- Lca5l: Lca5l<em1(IMPC)Ics>/Lca5l<em1(IMPC)Ics>
- Ncor1: Ncor1<tm1Rsd>/Ncor1<tm1Rsd> PMID:11030619
- Atp8b1 (ATPase, class I, type 8B, member 1): Atp8b1<em1(IMPC)Tcp>/Atp8b1<em1(IMPC)Tcp>
- Irgm1 (immunity-related GTPase family M member 1): Irgm1<em1(IMPC)Wtsi>/Irgm1<em1(IMPC)Wtsi>
- Cys1: Cys1<cpk>/Cys1<cpk> PMID:3404974
- Gulo: Gulo<sfx>/Gulo<sfx> PMID:11062347; Gulo<tm1Mae>/Gulo<tm1Mae> PMID:10639167
- Clptm1: Clptm1<em1(IMPC)Tcp>/Clptm1<+>
- Emcn (endomucin): Emcn<em1(IMPC)Wtsi>/Emcn<em1(IMPC)Wtsi>
- Osmr (oncostatin M receptor): Osmr<tm1Mtan>/Osmr<tm1Mtan> PMID:12855584
- Nmnat3: Nmnat3<Gt(3020)Tgen>/Nmnat3<Gt(3020)Tgen> PMID:24739386
- Nemp1: Nemp1<em1(IMPC)Mbp>/Nemp1<em1(IMPC)Mbp>
- C9orf72: C9orf72<tm1Lagi>/C9orf72<tm1Lagi> PMID:27112497; C9orf72<tm1Eggn>/C9orf72<tm1Eggn> PMID:27412785; C9orf72<tm1.1Eggn>/C9orf72<tm1.1Eggn> PMID:27412785; 1 more
- Stxbp1: Stxbp1<tm1b(EUCOMM)Hmgu>/Stxbp1<+>
- Cuedc1: Cuedc1<em1(IMPC)J>/Cuedc1<em1(IMPC)J>
- Nfe2l2: Nfe2l2<tm1Ywk>/Nfe2l2<tm1Ywk> PMID:15210949
- Xpo7: Xpo7<em1.1Gmkf>/Xpo7<em1.1Gmkf> PMID:35973480
- Ppat: Ppat<em1(IMPC)Tcp>/Ppat<+>
- Gda: Gda<tm1a(KOMP)Wtsi>/Gda<tm1a(KOMP)Wtsi>
- Col4a1: Col4a1<Acso>/Col4a1<+> PMID:17179069; Col4a1<ENU911>/Col4a1<+> PMID:17179069; Col4a1<ENU4004>/Col4a1<+> PMID:17179069; 6 more
- Sptb: Sptb<ja>/Sptb<ja> PMID:6763106
- Lhx2: Lhx2<tm1Dra>/Lhx2<tm1Dra> PMID:9247336
- Kit: Kit<Mhdasco1>/Kit<Mhdasco1> PMID:17612398; Kit<Mhdasco5>/Kit<Mhdasco5> PMID:17612398; Kit<Whc1>/Kit<Whc1> PMID:17612398; 2 more
- Mir144: Mir144/Mir451a<tm1.2Doca>/Mir144/Mir451a<tm1.2Doca> PMID:20513743
- Hsd17b1: Hsd17b1<tm1.1(KOMP)Vlcg>/Hsd17b1<tm1.1(KOMP)Vlcg>
- Rab3gap2: Rab3gap2<tm1b(KOMP)Wtsi>/Rab3gap2<tm1b(KOMP)Wtsi>
- Pknox1: Pknox1<Gt(OST71835)Lex>/Pknox1<Gt(OST71835)Lex> PMID:16847320
- Zfp36l2 (zinc finger protein 36, C3H type-like 2): Zfp36l2<tm2Pjb>/Zfp36l2<tm2Pjb> PMID:19633199
- Cog6: Cog6<tm1a(EUCOMM)Wtsi>/Cog6<tm1a(EUCOMM)Wtsi>
- Pklr: Pklr<slc>/Pklr<slc> PMID:7492793
- Cd59b: Cd59b<tm1Jha>/Cd59b<tm1Jha> PMID:12594949
- Slc28a1: Slc28a1<em1Govr>/Slc28a1<em1Govr> PMID:37264059
- Knstrn: Knstrn<tm1b(KOMP)Wtsi>/Knstrn<tm1b(KOMP)Wtsi>
- Osm: Osm<tm1b(KOMP)Wtsi>/Osm<tm1b(KOMP)Wtsi>
- Ndufv1: Ndufv1<tm1.1(KOMP)Vlcg>/Ndufv1<+>
- Cntnap5a: Cntnap5a<em1(IMPC)J>/Cntnap5a<em1(IMPC)J>
- Clec1b: Clec1b<tm1Lex>/Clec1b<tm1Lex> PMID:20562862
- Cyp1a1: Cyp1a1<tm1.1Dwn>/Cyp1a1<tm1.1Dwn> PMID:19047483; Cyp1a1<tm4.1Dwn>/Cyp1a1<tm4.1Dwn> PMID:19047483
- Septin14 (septin 14): Septin14<em1(IMPC)Tcp>/Septin14<em1(IMPC)Tcp>
- Tent5c: Tent5c<em1Hncs>/Tent5c<em1Hncs> PMID:31087039
- Cdk12: Cdk12<em1(IMPC)Tcp>/Cdk12<+>
- H2: H2<d>/H2<d> PMID:16423048; H2<b>/H2<d> PMID:16423048
- Tmem256: Tmem256<tm1.1(KOMP)Vlcg>/Tmem256<tm1.1(KOMP)Vlcg>
- Tmcc2: Tmcc2<em1Tar>/Tmcc2<em1Tar> PMID:35563652
- Atp2c2: Atp2c2<em1(IMPC)Tcp>/Atp2c2<em1(IMPC)Tcp>
- Kctd1: Kctd1<Mhdahst014>/Kctd1<+> PMID:28818080
- Add2: Add2<tm1Feb>/Add2<tm1Feb> PMID:10845937; Add2<tm1Llp>/Add2<tm1Llp> PMID:10485892
- Mrps18c: Mrps18c<tm1.1(KOMP)Vlcg>/Mrps18c<+>
- Klf1: Klf1<Nan>/Klf1<+> PMID:19409822
- Esd: Esd<em1(IMPC)J>/Esd<em1(IMPC)J>
- Naaa: Naaa<tm1a(KOMP)Wtsi>/Naaa<tm1a(KOMP)Wtsi>
- Epb42: Epb42<tm1Llp>/Epb42<tm1Llp> PMID:10359562
- Wdr24: Wdr24<tm1b(KOMP)Mbp>/Wdr24<+>
- Hagh: Hagh<em1(IMPC)Tcp>/Hagh<em1(IMPC)Tcp>
- Lgmn: Lgmn<tm1Ihn>/Lgmn<tm1Ihn> PMID:19106291
- Ciapin1: Ciapin1<tm1Yzka>/Ciapin1<tm1Yzka> PMID:14970183
- Klk10: Klk10<em1(IMPC)Ccpcz>/Klk10<em1(IMPC)Ccpcz>
- Miga2: Miga2<tm1a(KOMP)Wtsi>/Miga2<tm1a(KOMP)Wtsi>
- Dynlt4 (dynein light chain Tctex-type 4): Dynlt4<tm1e(EUCOMM)Wtsi>/Dynlt4<tm1e(EUCOMM)Wtsi>
- Cby1: Cby1<tm1Ktkm>/Cby1<tm1Ktkm> PMID:19364920
- Lsm14a: Lsm14a<tm1b(KOMP)Wtsi>/Lsm14a<+>
- Runx1: Runx1<tm2.1Gss>/Runx1<tm2.1Gss> PMID:23823022
- Apc: Apc<Min>/Apc<+> PMID:2296722
- Lig1 (ligase I, DNA, ATP-dependent): Lig1<tm1Dwm>/Lig1<tm1Dwm> PMID:11896201
- Gna11: Gna11<tm1b(EUCOMM)Wtsi>/Gna11<tm1b(EUCOMM)Wtsi>
- Tal1: Tal1<tm1Por>/Tal1<tm1Por> PMID:18550854
- Ptch2: Ptch2<tm1Dgen>/Ptch2<tm1Dgen>
- Fgg: Fgg<tm1Lord>/Fgg<tm1Lord> PMID:15304068
- Pcdhb22: Pcdhb22<tm1.1(KOMP)Vlcg>/Pcdhb22<tm1.1(KOMP)Vlcg>
- Slc29a3: Slc29a3<em1(IMPC)Wtsi>/Slc29a3<em1(IMPC)Wtsi>
- Morc3: Morc3<tm1b(EUCOMM)Hmgu>/Morc3<+>
- Zc3h11a (zinc finger CCCH type containing 11A): Zc3h11a<em1(IMPC)Mbp>/Zc3h11a<+>
- Gpi1: Gpi1<b-m1Neu>/Gpi1<b-m1Neu> PMID:8417789; Gpi1<b-m2Neu>/Gpi1<b-m2Neu> PMID:8417789
- Macroh2a1: Macroh2a1<tm1.1Oxbo>/Macroh2a1<tm1.1Oxbo> PMID:31439048
- Dcc: Dcc<Tg(H2-Kb-Jak2*V617F)1Shmd>/Dcc<+> PMID:18033315
- Ampd2 (adenosine monophosphate deaminase 2): Ampd2<tm1b(EUCOMM)Hmgu>/Ampd2<+>
- Snai2 (snail family zinc finger 2): Snai2<tm2Grid>/Snai2<tm2Grid> PMID:12149208
- Ppp1r15b: Ppp1r15b<tm1Dron>/Ppp1r15b<tm1Dron> PMID:19181853
- Tns2: Tns2<nph>/Tns2<nph> PMID:2523501
- Lyn: Lyn<tm1b(EUCOMM)Hmgu>/Lyn<tm1b(EUCOMM)Hmgu>
- Snrnp40: Snrnp40<em1Btlr>/Snrnp40<swp> PMID:31427773
- Wdr59: Wdr59<tm1b(EUCOMM)Wtsi>/Wdr59<+>
- Hlb304: Hlb304/?
- Slc20a1: Slc20a1<tm1Lbek>/Slc20a1<tm1Lbek> PMID:20161774
- Chd7: Chd7<Whi>/Chd7<+> PMID:36232804; Chd7<tm2a(EUCOMM)Wtsi>/Chd7<+> PMID:36232804
- Fgfrl1: Fgfrl1<tm1.1Ptew>/Fgfrl1<tm1.1Ptew> PMID:19383940
- Dhx38: Dhx38<em1(IMPC)J>/Dhx38<+>
- Ace: Ace<tm4Keb>/Ace<tm4Keb> PMID:12637363
- Dpy19l3: Dpy19l3<tm1a(EUCOMM)Wtsi>/Dpy19l3<tm1a(EUCOMM)Wtsi>
- Mrpl58: Mrpl58<tm1b(EUCOMM)Hmgu>/Mrpl58<+>
- Klhl18: Klhl18<tm1a(KOMP)Wtsi>/Klhl18<tm1a(KOMP)Wtsi>
- Aprt: Aprt<tm1Jat>/Aprt<tm1Jat> PMID:9689017
- Baiap2l2: Baiap2l2<tm1b(EUCOMM)Hmgu>/Baiap2l2<tm1b(EUCOMM)Hmgu>
- Dbnl: Dbnl<tm1b(KOMP)Wtsi>/Dbnl<tm1b(KOMP)Wtsi>
- Peds1: Peds1<tm1a(KOMP)Wtsi>/Peds1<tm1a(KOMP)Wtsi>
- Ptgs2: Ptgs2<tm1Unc>/Ptgs2<tm1Unc> PMID:12428686; Ptgs2<tm1Unc>/Ptgs2<tm1Unc> PMID:10683376
- Prom2: Prom2<tm1Lex>/Prom2<tm1Lex>
- Inhba: Inhba<tm2Zuk>/Inhba<tm2Zuk> PMID:10932194; Inhba<tm1Zuk>/Inhba<tm2Zuk> PMID:10932194
- Zswim1: Zswim1<tm1b(KOMP)Mbp>/Zswim1<tm1b(KOMP)Mbp>
- Gata1: Gata1<tm2Sho>/Gata1<tm2Sho> PMID:12149188; Gata1<tm6Sho>/Y PMID:12045237; Gata1<tm1Mym>/Gata1<+> PMID:9657742; 1 more
- Prkag1: Prkag1<tm1.2Mfor>/Prkag1<tm1.2Mfor> PMID:20881209
- Smc5: Smc5<tm1b(KOMP)Wtsi>/Smc5<+>
- Mysm1: Mysm1<tm1a(KOMP)Wtsi>/Mysm1<tm1a(KOMP)Wtsi>
- Ptpn2: Ptpn2<tm1Mtr>/Ptpn2<tm1Mtr> PMID:9271584
- Fbln1: Fbln1<tm1Tmpl>/Fbln1<tm1Tmpl> PMID:11564885
- Fli1: Fli1<tm1Ber>/Fli1<tm1Ber> PMID:8649378
- Socs1: Socs1<tm1Wehi>/Socs1<tm1Wehi> PMID:9826711
- Inf2: Inf2<tm1.1(KOMP)Vlcg>/Inf2<tm1.1(KOMP)Vlcg>
- Nfe2l1: Nfe2l1<tm1Ywk>/Nfe2l1<tm1Ywk> PMID:9501099
- Anapc7: Anapc7<em1(IMPC)J>/Anapc7<em1(IMPC)J>
- Ntn4: Ntn4<tm1b(KOMP)Wtsi>/Ntn4<tm1b(KOMP)Wtsi>
- Pbx1: Pbx1<tm1Mlc>/Pbx1<tm1Mlc> PMID:11468159
- Spp1: Spp1<tm1Blh>/Spp1<tm1Blh> PMID:18174176
- Gimap5: Gimap5<tm1Wlr>/Gimap5<tm1Wlr> PMID:18796632
- Tmem248: Tmem248<tm1.1(KOMP)Vlcg>/Tmem248<tm1.1(KOMP)Vlcg>
- Spta1: Spta1<sph>/Spta1<sph> PMID:14451913; Spta1<sph-ha>/Spta1<sph-ha>; Spta1<sph-2Bc>/Spta1<sph-2Bc> PMID:6841965; 6 more
- Abcg5: Abcg5<trac>/Abcg5<trac> PMID:19846887
- Hcfc1: Hcfc1<em1Poche>/Y PMID:35013307
- f: f/f PMID:5929249
- Kcne2: Kcne2<tm1a(EUCOMM)Wtsi>/Kcne2<tm1a(EUCOMM)Wtsi> PMID:25127743
- Skida1: Skida1<tm1(KOMP)Wtsi>/Skida1<+>
- Pfkm: Pfkm<tm1Fbos>/Pfkm<tm1Fbos> PMID:19696889
- Atp11c: Atp11c<em1(IMPC)J>/Y; Atp11c<em1(IMPC)J>/Atp11c<em1(IMPC)J>
- Ercc2: Ercc2<tm1Jhjh>/Ercc2<tm2(ERCC2)Jhjh> PMID:9651581; Ercc2<tm2(ERCC2)Jhjh>/Ercc2<tm2(ERCC2)Jhjh> PMID:11950998
- Hk1 (hexokinase 1): Hk1<dea>/Hk1<dea> PMID:11783948
- Rida: Rida<tm1a(KOMP)Wtsi>/Rida<tm1a(KOMP)Wtsi>
- Nherf2: Nherf2<tm2a(EUCOMM)Hmgu>/Nherf2<tm2a(EUCOMM)Hmgu>
- Rnf168 (ring finger protein 168): Rnf168<tm2b(EUCOMM)Hmgu>/Rnf168<tm2b(EUCOMM)Hmgu>
- Gt(ROSA)26Sor: Gt(ROSA)26Sor<tm3.1(CAG-Il17a)Awai>/Gt(ROSA)26Sor<+> PMID:19075395; Gt(ROSA)26Sor<tm1.1(Aco1*)Mwh>/Gt(ROSA)26Sor<tm1.1(Aco1*)Mwh> PMID:23455710
- Mpl (Mpl proto-oncogene, thrombopoietin receptor): Mpl<hlb219>/Mpl<hlb219> PMID:19059699
- Plekhm2: Plekhm2<tm1a(EUCOMM)Wtsi>/Plekhm2<tm1a(EUCOMM)Wtsi>
- Krt17: Krt17<tm1.1(KOMP)Vlcg>/Krt17<+>
- Sik3: Sik3<tm1a(EUCOMM)Hmgu>/Sik3<tm1a(EUCOMM)Hmgu>
- Nppa: Nppa<tm1Unc>/Nppa<tm1Unc> PMID:7839143
- Col4a5: Col4a5<tm1b(EUCOMM)Wtsi>/Y; Col4a5<tm1b(EUCOMM)Wtsi>/Col4a5<tm1b(EUCOMM)Wtsi>
- Stard13: Stard13<tm1a(KOMP)Wtsi>/Stard13<tm1a(KOMP)Wtsi>; Stard13<tm1a(KOMP)Wtsi>/Stard13<tm1a(KOMP)Wtsi> PMID:24652767
- Sgpl1: Sgpl1<Gt(ROSA)78Sor>/Sgpl1<Gt(ROSA)78Sor> PMID:17143286
- Ren1: Ren1<tm1.2Sig>/Ren1<tm1.2Sig> PMID:19822797
- Lcp1: Lcp1<tm1e.1(KOMP)Wtsi>/Lcp1<+>
- Dmtn: Dmtn<tm1Ahc>/Dmtn<tm1Ahc> PMID:12011427
- Thap11: Thap11<em1Poche>/Thap11<em1Poche> PMID:35013307
- Zfp574: Zfp574<em1Btlr>/Zfp574<em1Btlr> PMID:39047044
- Ric1: Ric1<tm1a(EUCOMM)Hmgu>/Ric1<tm1a(EUCOMM)Hmgu>
- Itgb3: Itgb3<tm1Hyn>/Itgb3<tm1Hyn> PMID:9916135; Itgb3<tm1Mgin>/Itgb3<tm1Mgin> PMID:17627302
- Pgm3: Pgm3<mld1>/Pgm3<mld1> PMID:17548465; Pgm3<Gt(W037B08)Wrst>/Pgm3<mld1> PMID:17548465
- Zfp28: Zfp28<em1(IMPC)J>/Zfp28<em1(IMPC)J>
- Dmgdh: Dmgdh<tm1a(KOMP)Wtsi>/Dmgdh<tm1a(KOMP)Wtsi>
- Bnip3l: Bnip3l<tm1Ney>/Bnip3l<tm1Ney> PMID:18048346
- Elk4: Elk4<tm1a(EUCOMM)Wtsi>/Elk4<tm1a(EUCOMM)Wtsi>
- Mocos: Mocos<em2(IMPC)Ics>/Mocos<em2(IMPC)Ics> PMID:35372998
- Fbxo10: Fbxo10<tm1b(KOMP)Wtsi>/Fbxo10<tm1b(KOMP)Wtsi>
- Mtus1 (mitochondrial tumor suppressor 1): Mtus1<Gt(RRA048)Byg>/Mtus1<Gt(RRA048)Byg> PMID:22200760
- Tmem97: Tmem97<tm1.1(KOMP)Vlcg>/Tmem97<tm1.1(KOMP)Vlcg>
- Prpf39: Prpf39<em1(IMPC)Tcp>/Prpf39<+>
- Fbxo11: Fbxo11<tm2b(EUCOMM)Wtsi>/Fbxo11<+>
- Slc4a1: Slc4a1<tm1Llp>/Slc4a1<tm1Llp> PMID:17409310; Slc4a1<l11Jus51>/Slc4a1<l11Jus51> PMID:12955145; Slc4a1<tm1Ahc>/Slc4a1<tm1Ahc> PMID:8841202; 3 more
- Tspan33: Tspan33<tm1Stsa>/Tspan33<tm1Stsa> PMID:17158226
- Ldha: Ldha<a-m1Neu>/Ldha<a-m1Neu> PMID:8224816; Ldha<a-m1Neu>/Ldha<a-m1Neu> PMID:3595765
- Actr8: Actr8<tm1.1(KOMP)Vlcg>/Actr8<+>
- Slc11a2: Slc11a2<tm1Nca>/Slc11a2<tm1Nca> PMID:15849611; Slc11a2<mk>/Slc11a2<mk> PMID:5427253
- Smap1: Smap1<tm1.1Sata>/Smap1<tm1.1Sata> PMID:23434593
- Sod2: Sod2<tm1Cje>/Sod2<tm1Cje> PMID:7493016
- Prkaa1: Prkaa1<tm1Sbj>/Prkaa1<tm1Sbj> PMID:19050047
- Spi1: Spi1<tm1Sing>/Spi1<tm1Sing> PMID:8079170
- Ccbe1: Ccbe1<tm1Mlkn>/Ccbe1<tm1Mlkn> PMID:23426945
- Vaultrc5: Vaultrc5<em1.1Vdgl>/Vaultrc5<em1.1Vdgl> PMID:39209555
- Erfe: Erfe<tm1Lex>/Erfe<tm1Lex> PMID:24880340
- Kcnb2: Kcnb2<em1(IMPC)J>/Kcnb2<em1(IMPC)J>
- Ggct: Ggct<em1.2Smoc>/Ggct<em1.2Smoc> PMID:34409610
- Slfn14: Slfn14<em1(IMPC)Tcp>/Slfn14<em1(IMPC)Tcp>
- Steap3: Steap3<tm1.1Mdf>/Steap3<tm1.1Mdf> PMID:16227996; Steap3<tm1b(EUCOMM)Hmgu>/Steap3<+>; Steap3<tm1b(EUCOMM)Hmgu>/Steap3<tm1b(EUCOMM)Hmgu>
- Il2: Il2<tm1Hor>/Il2<tm1Hor> PMID:7489743
- Slc48a1: Slc48a1<em1Ih>/Slc48a1<em1Ih> PMID:31571584
- Zfhx4: Zfhx4<em1(IMPC)J>/Zfhx4<+>
- Fbxo7: Fbxo7<tm1a(EUCOMM)Wtsi>/Fbxo7<tm1a(EUCOMM)Wtsi>; Fbxo7<tm1a(EUCOMM)Wtsi>/Fbxo7<tm1a(EUCOMM)Wtsi> PMID:30840666
- Tiparp (TCDD-inducible poly(ADP-ribose) polymerase): Tiparp<Gt(ROSA)79Sor>/Tiparp<Gt(ROSA)79Sor> PMID:17143286
- Pkd1: Pkd1<tm1b(EUCOMM)Hmgu>/Pkd1<+>
- Add1: Add1<tm1Llp>/Add1<tm1Llp> PMID:18723693
- Gigyf2 (GRB10 interacting GYF protein 2): Gigyf2<tm1b(EUCOMM)Wtsi>/Gigyf2<tm1b(EUCOMM)Wtsi>
- Ctsd: Ctsd<tm1b(EUCOMM)Wtsi>/Ctsd<+>
- Csnk1g3: Csnk1g3<tm1a(EUCOMM)Wtsi>/Csnk1g3<tm1a(EUCOMM)Wtsi>
- Gmds: Gmds<tm1a(KOMP)Wtsi>/Gmds<tm1a(KOMP)Wtsi>
- Fech (ferrochelatase): Fech<m1Pas>/Fech<m1Pas> PMID:1939658; Fech<m1Pas>/Fech<tm1.1(FECH*)Emi> PMID:28093505
- Snx27: Snx27<tm1b(KOMP)Wtsi>/Snx27<+>
- Ehf: Ehf<em1(IMPC)Kmpc>/Ehf<em1(IMPC)Kmpc>
- Il1a: Il1a<tm1b(EUCOMM)Wtsi>/Il1a<tm1b(EUCOMM)Wtsi>
- Tpo: Tpo<R479C>/Tpo<R479C> PMID:16762971
- Deup1: Deup1<tm1.1(KOMP)Vlcg>/Deup1<tm1.1(KOMP)Vlcg>
- Kitl: Kitl<Sl>/Kitl<Sl-d>; Kitl<Sl-36R>/Kitl<Sl-36R> PMID:12242245; Kitl<Sl-30R>/Kitl<+> PMID:12242245; 7 more
- Dnm2 (dynamin 2): Dnm2<Rbc12>/Dnm2<+> PMID:28466468
- Rreb1: Rreb1<tm1b(EUCOMM)Wtsi>/Rreb1<+>
- Ahsp: Ahsp<tm1.1Mjwe>/Ahsp<tm1.1Mjwe> PMID:15545996; Ahsp<tm1Mjwe>/Ahsp<tm1Mjwe> PMID:15545996
- Kmt2e: Kmt2e<tm1.1Hjf>/Kmt2e<tm1.1Hjf> PMID:18952892; Kmt2e<tm1Apa>/Kmt2e<tm1Apa> PMID:18854576
- Topors: Topors<em1(IMPC)J>/Topors<em1(IMPC)J>
- Prdx1: Prdx1<tm1Rave>/Prdx1<tm1Rave> PMID:12891360
- Epor: Epor<tm1.2Jtp>/Epor<tm1.2Jtp> PMID:11158582; Epor<tm2Jni>/Epor<tm2Jni> PMID:11406592
- Tnip1: Tnip1<tm1.1Ama>/Tnip1<tm1.1Ama> PMID:19060883; Tnip1<tm1b(EUCOMM)Hmgu>/Tnip1<tm1b(EUCOMM)Hmgu>
- Hprt1: Hprt1<tm1(CUX1)Anep>/Hprt1<+> PMID:17018605
- E2f4: E2f4<tm1Lees>/E2f4<tm1Lees> PMID:10983976; E2f4<tm1Jrn>/E2f4<tm1Jrn> PMID:10983977
- Hbb: Hbb<d3th>/Hbb<d3th> PMID:6313205; Hbb<tm1Unc>/Hbb<tm1Unc> PMID:8475058; Hbb<tm2Unc>/Hbb<+> PMID:9490703; 1 more
- Trf: Trf<hpx>/Trf<hpx> PMID:3681112
- Trank1: Trank1<em1(IMPC)J>/Trank1<em1(IMPC)J>
- Myh8: Myh8<em1(IMPC)Tcp>/Myh8<+>
- Il2ra: Il2ra<tm1Dw>/Il2ra<tm1Dw> PMID:7584142; Il2ra<tm1b(EUCOMM)Wtsi>/Il2ra<tm1b(EUCOMM)Wtsi>
- Prkg1: Prkg1<tm2.1Naw>/Prkg1<tm2.1Naw> PMID:18443297
- Ctsa (cathepsin A): Ctsa<tm2b(EUCOMM)Hmgu>/Ctsa<tm2b(EUCOMM)Hmgu>
- Apoe (apolipoprotein E): Apoe<tm1Unc>/Apoe<tm1Unc> PMID:11045969
- Gpr22: Gpr22<tm1b(KOMP)Wtsi>/Gpr22<tm1b(KOMP)Wtsi>
- Vps13c: Vps13c<tm1b(EUCOMM)Hmgu>/Vps13c<tm1b(EUCOMM)Hmgu>
- Slc4a4: Slc4a4<tm1Ges>/Slc4a4<tm1Ges> PMID:17192275
- Myb: Myb<tm1Ssp>/Myb<tm1Ssp> PMID:1709592
- Eipr1: Eipr1<em1(IMPC)J>/Eipr1<+>
- Enam: Enam<abte>/Enam<+> PMID:22813216
- Arid3a: Arid3a<tm1b(KOMP)Wtsi>/Arid3a<+>
- Adgrf5: Adgrf5<tm1b(KOMP)Wtsi>/Adgrf5<tm1b(KOMP)Wtsi>
- Capza1: Capza1<em1(IMPC)Tcp>/Capza1<em1(IMPC)Tcp>
- Btf3: Btf3<em1(IMPC)Tcp>/Btf3<+>
- Tyw1 (tRNA-yW synthesizing protein 1 homolog (S. cerevisiae)): Tyw1<tm1b(KOMP)Wtsi>/Tyw1<tm1b(KOMP)Wtsi>
- Tenm1: Tenm1<em1(IMPC)Tcp>/Tenm1<em1(IMPC)Tcp>
- Mir146: Mir146<tm1.1Bal>/Mir146<tm1.1Bal> PMID:21576471; Mir146<tm2.1Bal>/Mir146<tm2.1Bal> PMID:21555486
- Foxp3: Foxp3<sf>/Y PMID:2053595; Foxp3<sf>/Y PMID:2320565
- Rpa1: Rpa1<tm1b(KOMP)Wtsi>/Rpa1<+>
- Trp53: Trp53<tm2Wahl>/Trp53<tm2Wahl> PMID:21724834
- Gba1: Gba1<tm1Rlp>/Gba1<tm1Rlp> PMID:11994410
- Myo1e: Myo1e<Gt(ROSA)74Sor>/Myo1e<Gt(ROSA)74Sor> PMID:17143286
- Mcm3: Mcm3<tm1.1Geno>/Mcm3<tm1.1Geno> PMID:26456157
- Pik3c2a: Pik3c2a<Gt(OST288105)Lex>/Pik3c2a<Gt(OST288105)Lex> PMID:20974805
- Itch: Itch<tm1b(EUCOMM)Hmgu>/Itch<tm1b(EUCOMM)Hmgu>
- Dusp16: Dusp16<em1(IMPC)Tcp>/Dusp16<em1(IMPC)Tcp>
- Exoc6: Exoc6<hbd>/Exoc6<hbd> PMID:16289749
- Gsdma3: Gsdma3<tm1(KOMP)Vlcg>/Gsdma3<tm1(KOMP)Vlcg>
- Hba: Hba<b2(th)>/Hba<+> PMID:879556; Hba<b3(th)>/Hba<+> PMID:879556
- Enox1: Enox1<tm1.1(KOMP)Vlcg>/Enox1<+>
- Dhx15: Dhx15<em1(IMPC)Tcp>/Dhx15<+>
- Pacsin2: Pacsin2<tm1b(EUCOMM)Hmgu>/Pacsin2<tm1b(EUCOMM)Hmgu>
- BC049715: BC049715<tm1b(KOMP)Mbp>/BC049715<tm1b(KOMP)Mbp>
- Atp4a: Atp4a<m1Btlr>/Atp4a<m1Btlr> PMID:21976678
- Ank1 (ankyrin 1, erythroid): Ank1<nb>/Ank1<nb>; Ank1<Rbc2>/Ank1<Rbc2> PMID:19179303; Ank1<nb>/Ank1<nb> PMID:6763106; 2 more
- Mir451a: Mir144/Mir451a<tm1.2Doca>/Mir144/Mir451a<tm1.2Doca> PMID:20513743; Mir451a<tm1.2Doca>/Mir451a<tm1.2Doca> PMID:20513743
- Tspo2: Tspo2<em1Muti>/Tspo2<em1Muti> PMID:32358067
- Lrfn2: Lrfn2<tm1.1Jaru>/Lrfn2<tm1.1Jaru> PMID:33481887
- Tg: Tg<cog>/Tg<cog> PMID:3803305
- Cd47 (CD47 antigen (Rh-related antigen, integrin-associated signal transducer)): Cd47<tm1Fpl>/Cd47<tm1Fpl> PMID:11986200; Cd47<tm1Fpl>/Cd47<tm1Fpl> PMID:18453616
- Prkab1 (protein kinase, AMP-activated, beta 1 non-catalytic subunit): Prkab1<tm1b(KOMP)Wtsi>/Prkab1<tm1b(KOMP)Wtsi>; Prkab1<tm1a(KOMP)Wtsi>/Prkab1<tm1a(KOMP)Wtsi>; Prkab1<tm1b(KOMP)Wtsi>/Prkab1<tm1b(KOMP)Wtsi> PMID:27666489
- Treml6: Trem6l<tm1b(KOMP)Wtsi>/Trem6l<tm1b(KOMP)Wtsi>
- Zc3h12a: Zc3h12a<tm1Aki>/Zc3h12a<tm1Aki> PMID:19322177
- Paip1: Paip1<em1(IMPC)Tcp>/Paip1<em1(IMPC)Tcp>
- Tpi1 (triosephosphate isomerase 1): Tpi1<a-m6Neu>/Tpi1<a-m6Neu> PMID:19220926; Tpi1<rbc19>/Tpi1<rbc19> PMID:29720471
- Hmox1: Hmox1<tm1Poss>/Hmox1<tm1Poss> PMID:9380735
- Heph: Heph<sla>/Heph<sla> PMID:5903585; Heph<sla>/Y PMID:5903585
- Mettl5: Mettl5<em1(IMPC)Hmgu>/Mettl5<em1(IMPC)Hmgu>
- Tmprss6: Tmprss6<tm1Dgen>/Tmprss6<tm1Dgen> PMID:20200349; Tmprss6<tm1b(EUCOMM)Wtsi>/Tmprss6<tm1b(EUCOMM)Wtsi>
- Tgm2: Tgm2<tm1Gml>/Tgm2<tm1Gml> PMID:11883932
- hem5: hem5/hem5 PMID:12955145
- F9: F9<tm3Dws>/F9<tm3Dws> PMID:19583826; F9<tm1Dws>/F9<tm1Dws> PMID:19583826; F9<tm1Dws>/Y PMID:19583826; 1 more
- Ezh1: Ezh1<tm1b(EUCOMM)Wtsi>/Ezh1<tm1b(EUCOMM)Wtsi>
- B4galt1: B4galt1<tm1Yiw>/B4galt1<tm1Yiw> PMID:12714507
- Bcorl1: Bcorl1<em1(IMPC)Tcp>/Y
- Cibar1: Cibar1<tm1b(KOMP)Wtsi>/Cibar1<tm1b(KOMP)Wtsi>
- Chrna5: Chrna5<em1(IMPC)H>/Chrna5<em1(IMPC)H>
- Sgta: Sgta<tm1b(KOMP)Mbp>/Sgta<tm1b(KOMP)Mbp>
- Tfrc: Tfrc<Rbc6>/Tfrc<+> PMID:28466468
- Rrm2b: Rrm2b<Gt(OST85254)Lex>/Rrm2b<Gt(OST85254)Lex> PMID:15723268
- Muc13: Muc13<tm1.1Mamg>/Muc13<tm1.1Mamg> PMID:21636645
- Dctn5: Dctn5<tm2a(KOMP)Wtsi>/Dctn5<+>
- Zfp950: Zfp950<Gt(ROSA)76Sor>/Zfp950<Gt(ROSA)76Sor> PMID:17143286
- Hbb-b1: Hbb-b1<tm1Shs>/Hbb-b1<tm1Shs> PMID:12127975
- Rasa3: Rasa3<scat>/Rasa3<scat> PMID:33370780
- Frzb: Frzb<tm1.1Fplu>/Frzb<tm1.1Fplu> PMID:18050203
- Fbxo36: Fbxo36<tm1b(KOMP)Wtsi>/Fbxo36<tm1b(KOMP)Wtsi>
- Myl12b: Myl12b<tm1a(EUCOMM)Wtsi>/Myl12b<tm1a(EUCOMM)Wtsi>
- Dhx40: Dhx40<tm1b(KOMP)Wtsi>/Dhx40<tm1b(KOMP)Wtsi>
- epi: epi/?
- Col4a2: Col4a2<ENU415>/Col4a2<+> PMID:17179069; Col4a2<ENU4003>/Col4a2<+> PMID:17179069; Col4a2<ENU4020>/Col4a2<+> PMID:17179069
- Nckap1l: Nckap1l<m1Iri>/Nckap1l<m1Iri> PMID:19015308
- Dph6: Dph6<tm1a(KOMP)Wtsi>/Dph6<tm1a(KOMP)Wtsi>
- Ogdh: Ogdh<tm1e(KOMP)Wtsi>/Ogdh<+>
- Lama4 (laminin, alpha 4): Lama4<tm1Ktry>/Lama4<tm1Ktry> PMID:11809810
- Agtr1a: Agtr1a<em1(IMPC)Rbrc>/Agtr1a<em1(IMPC)Rbrc>
- Muc2: Muc2<wnn>/Muc2<wnn> PMID:18318598; Muc2<wnn>/Muc2<+> PMID:18318598
- Ttc7: Ttc7<hea>/Ttc7<hea> PMID:6678340; Ttc7<hea>/Ttc7<hea> PMID:15155459; Ttc7<fsn>/Ttc7<fsn> PMID:15155459; 1 more
- Atf4: Atf4<tm1Tow>/Atf4<tm1Tow> PMID:11806972
- Sp5: Sp5<tm1b(KOMP)Wtsi>/Sp5<tm1b(KOMP)Wtsi>
- Pdgfb: Pdgfb<tm1Cbet>/Pdgfb<tm1Cbet> PMID:7958863
- Mvd023: Mvd023/Mvd023<+> PMID:21553221

Identifier: MP:0000208
Synonyms: decreased haematocrit; reduced haematocrit; reduced hematocrit
Parent terms: is a abnormal hematocrit
